Cell type: M1 macrophage, Brain, Meningioma
Species: Homo sapiens
Database: CellMarker 2.0
Cell Ontology: CL:0000863
Papers: Multifaceted microglia - key players in primary brain tumour heterogeneity. Nature reviews. Neurology 2021 (PMID 33692572)
Tissue: Brain
Condition: Meningioma

Marker genes (1):
- CD86 (CD86 molecule): review (PMID 33692572)
